Organism: Drosophila melanogaster
Source: FlyEnrichr library GO Biological Process 2018
Set type: genes annotated to a Gene Ontology biological process

Genes (91):
CG9308 Vps51 Golgin84 Snap29 CG5510 fwd rod Cog1 Erk7 p47 ergic53 Tango2 CG9356 Tango5 ATP8B ecd wol CG10738 Grasp65 Ir48c CG33298 loj CHOp24 Pld Cog7
CG30036 Uqcc1 CG42383 stg CG32087 GPHR CG5196 CG8230 Cog3 COX4 CG14020 Osbp p115 sau p24-2 Sec24CD Pi4KIIalpha Sec16 TER94 garz Rab1 SCAR comt wnd hppy
dop CG4041 Gmap Cog4 Klp61F Tango1 CG13284 bai Zw10 Abi Arl1 CG10177 Syx5 p24-1 Ire1 opm GM130 Myb mbt CG43322 Tango6 eIF3m SMSr Cad96Ca Tango4
Sec23 mEFTu1 Pkc98E Cog2 Ost48 eca CG31787 Rint1 Tango8 CG13049 CG9008 RhoGAP1A CG31650 atl rumi Use1

Gene set: Golgi organization (GO:0007030)
